Kinase: RIOK1 (RIO kinase 1)
Species: Homo sapiens
Database: KEA3, PhosD.All library
Content: substrates predicted by PhosD

Predicted substrates (23):
CBL, CHEK2, COP1, LRSAM1, MDM4, MEX3B, MEX3C, MEX3D, MKRN3, MNAT1, RCHY1, SFN, SMAD3, SMAD4, TRIM32, TRIM46, TRIM55, YWHAB, YWHAE, YWHAG, YWHAH, YWHAQ, YWHAZ
